mitochondrial DNA depletion syndrome 19
Saccharomyces cerevisiae S288C, Alliance of Genome Resources disease annotations

A mitochondrial DNA depletion syndrome that has material basis in compound heterozygous mutation in the SLC25A10 gene on chromosome 17q25.3.

Identifier: DOID:0070450
Synonyms: MTDPS19; SLC25A10-RELATED CONDITION
Parent terms: is a autosomal recessive disease; is a mitochondrial DNA depletion syndrome
Evidence codes: IEA electronic annotation

Associated genes (1):
- DIC1 (Dic1p): implicated via orthology, IEA based on SLC25A10 (Hsa)
